Human papillomavirus type 54 transforming protein (gene: E7)
Homo sapiens, Enrichr library Virus-Host PPI P-HIPSTer 2020

Set type: human proteins that interact, or are predicted to interact, with a virus or viral protein
Resource: http://phipster.org/

Genes (26):
- ARHGEF4 (Rho guanine nucleotide exchange factor 4)
- ATM (ATM serine/threonine kinase)
- BRCA1 (BRCA1 DNA repair associated)
- CCNB1 (cyclin B1)
- CD8A (CD8 subunit alpha)
- EGFR (epidermal growth factor receptor)
- ELAVL1 (ELAV like RNA binding protein 1)
- ESR1 (estrogen receptor 1)
- EZR (ezrin)
- GRB2 (growth factor receptor bound protein 2)
- MSN (moesin)
- PCBP2 (poly(rC) binding protein 2)
- RAD23B (RAD23 nucleotide excision repair protein B)
- RB1 (RB transcriptional corepressor 1)
- RBL1 (RB transcriptional corepressor like 1)
- RBL2 (RB transcriptional corepressor like 2)
- SQSTM1 (sequestosome 1)
- SRC (SRC proto-oncogene, non-receptor tyrosine kinase)
- STAT1 (signal transducer and activator of transcription 1)
- STAT3 (signal transducer and activator of transcription 3)
- SUMO1 (small ubiquitin like modifier 1)
- SUMO2 (small ubiquitin like modifier 2)
- UBC (ubiquitin C)
- UBD (ubiquitin like modifier D)
- VARS1 (valyl-tRNA synthetase 1)
- VCAM1 (vascular cell adhesion molecule 1)
